CAMKK2
Homo sapiens, Harmonizome dataset KEA Substrates of Kinases

calcium/calmodulin-dependent protein kinase kinase 2, beta. The product of this gene belongs to the Serine/Threonine protein kinase family, and to the Ca(2+)/calmodulin-dependent protein kinase subfamily. The major isoform of this gene plays a role in the calcium/calmodulin-dependent (CaM) kinase cascade by phosphorylating the downstream kinases CaMK1 and CaMK4. Protein products of this gene also phosphorylate AMP-activated protein kinase (AMPK). This gene has its strongest expression in the brain and influences signalling cascades involved with learning and memory, neuronal differentiation and migration, neurite outgrowth, and synapse formation. Alternative splicing results in multiple transcript variants encoding distinct isoforms. The identified isoforms differ in their ability to undergo autophosphorylation and to phosphorylate downstream kinases. [provided by RefSeq, Jul 2012] (NCBI Entrez Gene Database, 10645)

Link: http://www.ncbi.nlm.nih.gov/gene/10645
Set type: kinase
Association: substrate-kinase associations from low-throughput or high-throughput phosphoproteomics data
Measurement: association by data aggregation

Genes (5):
- AKT1 (AKT serine/threonine kinase 1)
- CALM3 (calmodulin 3)
- CAMK1 (calcium/calmodulin dependent protein kinase I)
- CAMK4 (calcium/calmodulin dependent protein kinase IV)
- PRKAA1 (protein kinase AMP-activated catalytic subunit alpha 1)
